Organism: Danio rerio
Source: ZFIN single-gene phenotypes, by affected structure or process
Aspect: zebrafish anatomy

Genes whose perturbation gives this phenotype (1):
- tert (telomerase reverse transcriptase): (leukocyte migration involved in inflammatory response increased occurrence) tert<hu3430/hu3430> (AB) ZDB-PUB-160121-1

Phenotype: intestinal lamina propria mucosa
Thin layer of loose connective tissue which lies beneath the intestinal  epithelium. The intestinal lamina propria is less complex then the corresponding mammalian tissue.
Identifier: ZFA:0005659
Parent terms: is a anatomical entity; is a multi-tissue structure; part of intestinal mucosa
